Organism: Homo sapiens
Source: miEAA, miRWalk GO mature

microRNAs (75):
- hsa-miR-222-3p
- hsa-miR-26b-5p
- hsa-miR-125b-5p
- hsa-miR-181c-5p
- hsa-miR-196a-5p
- hsa-miR-92a-3p
- hsa-miR-375-3p
- hsa-miR-29c-3p
- hsa-miR-19a-3p
- hsa-miR-128-3p
- hsa-miR-96-5p
- hsa-let-7b-5p
- hsa-miR-103a-3p
- hsa-mir-31
- hsa-miR-223-3p
- hsa-miR-494-3p
- hsa-miR-877-3p
- hsa-miR-31-5p
- hsa-miR-218-5p
- hsa-miR-17-5p
- hsa-miR-136-5p
- hsa-miR-122-5p
- hsa-miR-296-5p
- hsa-miR-24-3p
- hsa-miR-182-5p
- hsa-miR-181b-5p
- hsa-miR-335-5p
- hsa-miR-29b-3p
- hsa-let-7a-5p
- hsa-miR-10b-5p
- hsa-miR-32-5p
- hsa-miR-151a-3p
- hsa-miR-215-5p
- hsa-miR-148a-3p
- hsa-miR-34b-5p
- hsa-miR-504-5p
- hsa-miR-451a
- hsa-miR-143-3p
- hsa-miR-204-5p
- hsa-miR-195-5p
- hsa-miR-20a-5p
- hsa-miR-148b-3p
- hsa-miR-181d-5p
- hsa-miR-200b-3p
- hsa-miR-429
- hsa-miR-196b-5p
- hsa-miR-7-5p
- hsa-miR-138-5p
- hsa-miR-221-3p
- hsa-miR-15b-5p
- hsa-miR-199a-5p
- hsa-miR-21-5p
- hsa-miR-340-5p
- hsa-miR-1-3p
- hsa-miR-30a-5p
- hsa-miR-125a-5p
- hsa-miR-34c-5p
- hsa-let-7c-5p
- hsa-miR-18a-5p
- hsa-miR-34b-3p
- hsa-miR-24-2-5p
- hsa-miR-29a-3p
- hsa-miR-365a-3p
- hsa-miR-34a-5p
- hsa-miR-19b-3p
- hsa-miR-16-5p
- hsa-miR-200c-3p
- hsa-miR-449a
- hsa-miR-192-5p
- hsa-miR-153-3p
- hsa-miR-25-3p
- hsa-miR-181a-5p
- hsa-miR-630
- hsa-miR-15a-5p
- hsa-miR-30d-5p

microRNA set: GO0001782 b cell homeostasis
